Compound: DAPH 2
Species: Homo sapiens
Database: DSigDB
Evidence: PubChem bioassay activity

Targets (2):
- EHMT2 (euchromatic histone lysine methyltransferase 2): Potency 14.1254 uM
- MAPT (microtubule associated protein tau): Potency 12.5893 uM
